purine nucleotide salvage
Rattus norvegicus, Gene Ontology annotations

Any process which produces a purine nucleotide from derivatives of it, without de novo synthesis.

Identifier: GO:0032261
Parent terms: is a purine nucleotide biosynthetic process; is a purine-containing compound salvage; is a nucleotide salvage
Child terms with annotated genes: NAD+ biosynthetic process via the salvage pathway (12); purine ribonucleotide salvage (11); purine deoxyribonucleotide salvage (1)
Aspect: biological process
Evidence codes: ISO sequence orthology

Genes annotated directly (3):
- Adk (adenosine kinase): involved in, ISO
- Dck (deoxycytidine kinase): involved in, ISO
- Ada (adenosine deaminase): involved in, ISO

Further genes annotated to more specific terms (22):
Adsl, Slc25a52, Nmnat1, Nmnat3, Ampd3, Naprt, Nadsyn1, Pnp, Adss2, Ampd2, Nampt, Adss1, Nmrk2, Ampd1, Slc25a51, Hprt1, Gmps, Dguok, Slc25a51l1, Nmnat2, Aprt, Nmrk1
